Organism: Homo sapiens
Source: miEAA, GO Annotations indirect mature

microRNAs (2):
hsa-miR-124-3p hsa-miR-218-5p

microRNA set: histone H4 methyltransferase activity (GO:0140939)
